T56-Vastus-Lateralis Female 8W
Rattus norvegicus, Enrichr library MoTrPAC 2023

Set type: genes responding to endurance training in rat tissues
Resource: https://motrpac-data.org/

Up-regulated or higher (95):
- AABR07014550.1
- AABR07030527.1
- Actn2 (actinin alpha 2)
- Adamtsl4 (ADAMTS-like 4)
- Adamtsl5 (ADAMTS-like 5)
- Apol9a (apolipoprotein L9a)
- Art1 (ADP-ribosyltransferase 1)
- Art5 (ADP-ribosyltransferase 5)
- Atp1b1 (ATPase Na+/K+ transporting subunit beta 1)
- Atp5mc1 (ATP synthase membrane subunit c locus 1)
- Atp5mc3 (ATP synthase membrane subunit c locus 3)
- Atp5po (ATP synthase peripheral stalk subunit OSCP)
- B9d1 (B9 domain containing 1)
- Bckdk (branched chain ketoacid dehydrogenase kinase)
- Bola3 (bolA family member 3)
- Ccdc9b (coiled-coil domain containing 9B)
- Chchd3 (coiled-coil-helix-coiled-coil-helix domain containing 3)
- Cited4 (Cbp/p300 interacting transactivator with ED-rich tail 4)
- Ckmt2 (creatine kinase, mitochondrial 2)
- Cox6b1 (cytochrome c oxidase subunit 6B1)
- Cox7a1 (cytochrome c oxidase subunit 7A1)
- Cox7a2-ps2 (cytochrome c oxidase subunit 7A2, pseudogene 2)
- Cox8b (cytochrome c oxidase, subunit VIIIb)
- Cpne1 (copine 1)
- Cycs-ps9 (cytochrome c, somatic, pseudogene 9)
- Dbi (diazepam binding inhibitor, acyl-CoA binding protein)
- DDIT4L2
- Dglucy (D-glutamate cyclase)
- Dnajc15 (DnaJ heat shock protein family (Hsp40) member C15)
- Efr3b (EFR3 homolog B)
- Fhl1 (four and a half LIM domains 1)
- Fndc5 (fibronectin type III domain containing 5)
- Gabrr1 (gamma-aminobutyric acid type A receptor subunit rho 1)
- Gbe1 (1,4-alpha-glucan branching enzyme 1)
- Got1 (glutamic-oxaloacetic transaminase 1)
- Got2 (glutamic-oxaloacetic transaminase 2)
- Gpd1l (glycerol-3-phosphate dehydrogenase 1 like)
- Gpr88 (G-protein coupled receptor 88)
- Hspb6 (heat shock protein family B (small) member 6)
- Impa2 (inositol monophosphatase 2)
- Iscu (iron-sulfur cluster assembly enzyme)
- Katnal1 (katanin catalytic subunit A1 like 1)
- Kcnn3 (potassium calcium-activated channel subfamily N member 3)
- Lamb3 (laminin subunit beta 3)
- Lgi3 (leucine-rich repeat LGI family, member 3)
- Map7d2 (MAP7 domain containing 2)
- Mb (myoglobin)
- Mcee (methylmalonyl CoA epimerase)
- Mdh1 (malate dehydrogenase 1)
- Mgst3 (microsomal glutathione S-transferase 3)
- Mrpl12 (mitochondrial ribosomal protein L12)
- Mrpl40 (mitochondrial ribosomal protein L40)
- Mrpl57 (mitochondrial ribosomal protein L57)
- Ms4a6bl1 (membrane-spanning 4-domains, subfamily A, member 6B-like 1)
- mt-Atp6 (ATP synthase 6, mitochondrial)
- mt-Atp8 (ATP synthase 8, mitochondrial)
- mt-Co1 (cytochrome c oxidase I, mitochondrial)
- mt-Co2 (cytochrome c oxidase II, mitochondrial)
- mt-Co3 (cytochrome c oxidase III, mitochondrial)
- mt-Cytb (cytochrome b, mitochondrial)
- mt-Nd1 (NADH dehydrogenase 1, mitochondrial)
- mt-Nd2 (NADH dehydrogenase 2, mitochondrial)
- mt-Nd3 (NADH dehydrogenase 3, mitochondrial)
- mt-Nd4 (NADH dehydrogenase 4, mitochondrial)
- mt-Nd4l (NADH dehdrogenase 4L, mitochondrial)
- mt-Nd5 (NADH dehydrogenase 5, mitochondrial)
- mt-Nd6 (NADH dehydrogenase 6, mitochondrial)
- Myh9 (myosin, heavy chain 9)
- Ndufa12 (NADH:ubiquinone oxidoreductase subunit A12)
- Ndufa2 (NADH:ubiquinone oxidoreductase subunit A2)
- Ndufa6 (NADH:ubiquinone oxidoreductase subunit A6)
- Ndufb10 (NADH:ubiquinone oxidoreductase subunit B10)
- Ndufb9 (NADH:ubiquinone oxidoreductase subunit B9)
- Ndufs4 (NADH:ubiquinone oxidoreductase subunit S4)
- Nudt13 (nudix hydrolase 13)
- Nudt8 (nudix hydrolase 8)
- Padi2 (peptidyl arginine deiminase 2)
- Paqr4 (progestin and adipoQ receptor family member 4)
- Parp3 (poly (ADP-ribose) polymerase family, member 3)
- Pitx3 (paired-like homeodomain 3)
- Pnpla2 (patatin like domain 2, triacylglycerol lipase)
- Ppip5k1 (diphosphoinositol pentakisphosphate kinase 1)
- Prdx2 (peroxiredoxin 2)
- Prdx5 (peroxiredoxin 5)
- Sc5d (sterol-C5-desaturase)
- Sdhb (succinate dehydrogenase complex iron sulfur subunit B)
- Smpx (small muscle protein, X-linked)
- St3gal5 (ST3 beta-galactoside alpha-2,3-sialyltransferase 5)
- Tm6sf1 (transmembrane 6 superfamily member 1)
- Tmem120a (transmembrane protein 120A)
- Tmem126a (transmembrane protein 126A)
- Uqcrq (ubiquinol-cytochrome c reductase, complex III subunit VII)
- Vcl (vinculin)
- Vegfb (vascular endothelial growth factor B)
- Zfp46 (zinc finger protein 46)

Down-regulated or lower (32):
P4ha1, Calm2, Exoc4, Prkag3, Bcat2, Hsp90b1, Psap, Hsp90aa1-ps17, Aldh18a1, Fos, Pik3cd, Clu, Cpa1, Dusp1, AABR07030501.1, Olfml2a, Chd7, Sh2b2, Hnrnpul2, Mlec, Pgm2l1, Aldh2, Smarcc1, Per2, Hspa5,
Prss46, Ttc7a, Glul, Prpf6, Gstm2, Adhfe1, Fbp2
